# clomiphene

Organism: Homo sapiens
Source: DSigDB
Evidence: PubChem bioassay activity

Targets (3):
- CYP19A1 (cytochrome P450 family 19 subfamily A member 1): Potency 3.3491 uM
- ESR1 (estrogen receptor 1): Ratio Potency (uM) 1.45209 uM; Potency 1.693 uM; ER Potency (uM) 6.18872 uM; Potency 6.6824 uM
- PPARD (peroxisome proliferator activated receptor delta): Potency 33.4889 uM
